Organism: Candida parapsilosis CDC317
Source: Gene Ontology annotations
Aspect: biological process
Evidence codes: IEA electronic annotation

Genes annotated directly: acts upstream of or within, IEA (10):
CDC54, CDC7, CPAR2_100170, CPAR2_208640, DPB2, POL1, POL2, PRI2, PSF1, PSF3

GO term: mitotic DNA replication initiation
Any DNA replication initiation involved in mitotic cell cycle DNA replication.
Identifier: GO:1902975
Synonyms: DNA replication initiation involved in mitotic cell cycle DNA replication
Parent terms: is a nuclear cell cycle DNA replication initiation; is a mitotic cell cycle process; part of mitotic DNA replication
